Set: HP_PELVIC_GIRDLE_MUSCLE_WEAKNESS
Species: Homo sapiens
Database: MSigDB 2026.2.Hs, Human Phenotype Ontology
Description: Pelvic girdle muscle weakness. Weakness of the muscles of the pelvic girdle (also known as the hip girdle), that is, lack of strength of the muscles around the pelvis. [https://orcid.org/0000-0002-0736-9199]
Exact source: HP:0003749

Members (38):
- ACTA1 (actin alpha 1, skeletal muscle)
- ANO5 (anoctamin 5)
- BAG3 (BAG cochaperone 3)
- COL6A3 (collagen type VI alpha 3 chain)
- DGUOK (deoxyguanosine kinase)
- DNA2 (DNA replication helicase/nuclease 2)
- DNAJB6 (DnaJ heat shock protein family (Hsp40) member B6)
- DPM3 (dolichyl-phosphate mannosyltransferase subunit 3, regulatory)
- DYSF (dysferlin)
- FKRP (fukutin related protein)
- FLNC (filamin C)
- GNE (glucosamine (UDP-N-acetyl)-2-epimerase/N-acetylmannosamine kinase)
- GYG1 (glycogenin 1)
- HACD1 (3-hydroxyacyl-CoA dehydratase 1)
- HNRNPDL (heterogeneous nuclear ribonucleoprotein D like)
- ITGA7 (integrin subunit alpha 7)
- MAP3K20 (mitogen-activated protein kinase kinase kinase 20)
- MT-TE (mitochondrially encoded tRNA glutamic acid)
- MYH7 (myosin heavy chain 7)
- MYL2 (myosin light chain 2)
- MYOT (myotilin)
- PHKA1 (phosphorylase kinase regulatory subunit alpha 1)
- PHKB (phosphorylase kinase regulatory subunit beta)
- PLEC (plectin)
- PNPLA2 (patatin like domain 2, triacylglycerol lipase)
- RYR1 (ryanodine receptor 1)
- SELENON (selenoprotein N)
- SGCB (sarcoglycan beta)
- SMCHD1 (structural maintenance of chromosomes flexible hinge domain containing 1)
- SMN1 (survival of motor neuron 1, telomeric)
- SMN2 (survival of motor neuron 2, centromeric)
- TNNT1 (troponin T1, slow skeletal type)
- TNPO3 (transportin 3)
- TPM2 (tropomyosin 2)
- TPM3 (tropomyosin 3)
- TRIM32 (tripartite motif containing 32)
- TTN (titin)
- VCP (valosin containing protein)
